retinitis pigmentosa 27
Drosophila melanogaster, Alliance of Genome Resources disease annotations

A retinitis pigmentosa that has material basis in mutation in the NRL gene on chromosome 14q11.

Identifier: DOID:0110397
Synonyms: RP27
Parent terms: is a autosomal dominant disease; is a retinitis pigmentosa
Evidence codes: IEA electronic annotation

Associated genes (1):
- tj (traffic jam): implicated via orthology, IEA based on NRL (Hsa)
